# positive regulation of sodium ion transmembrane transport

Organism: Sus scrofa
Source: Gene Ontology annotations
Aspect: biological process
Evidence codes: IGI genetic interaction

Any process that activates or increases the frequency, rate or extent of sodium ion transmembrane transport.

Genes annotated directly (1):
- ATP1B1 (ATPase Na+/K+ transporting subunit beta 1): involved in, IGI with UniProtKB:P05023 PMID:18052210

Further genes annotated to more specific terms (5):
- A0A5G2QQF7
- ATP1B2 (ATPase Na+/K+ transporting subunit beta 2)
- FXYD1 (FXYD domain containing ion transport regulator 1)
- FXYD3 (FXYD domain containing ion transport regulator 3)
- TRPV4 (transient receptor potential cation channel subfamily V member 4)

Identifier: GO:1902307
Synonyms: positive regulation of sodium ion membrane transport; up regulation of sodium ion membrane transport; up regulation of sodium ion transmembrane transport; up-regulation of sodium ion membrane transport; up-regulation of sodium ion transmembrane transport; upregulation of sodium ion membrane transport
Parent terms: is a positive regulation of sodium ion transport; is a regulation of sodium ion transmembrane transport; is a positive regulation of cation transmembrane transport
Regulates: positively regulates sodium ion transmembrane transport
Child terms with annotated genes: positive regulation of sodium ion export across plasma membrane (5); positive regulation of sodium ion transmembrane transporter activity (1)
